# shortened head

Organism: Mus musculus
Source: Mouse Genome Informatics, Mammalian Phenotype annotations of single-gene genotypes

reduced anterior-posterior length of the head

Genes whose perturbation gives this phenotype (44):
- Alx1 (ALX homeobox 1): Alx1<tm1Crm>/Alx1<tm1Crm> PMID:8673125
- Arnt (aryl hydrocarbon receptor nuclear translocator): Arnt<tm1Oha>/Arnt<tm1Oha> PMID:9398442
- Braf (B-Raf proto-oncogene, serine/threonine kinase): Braf<tm1Bbd>/Braf<+> PMID:21383153
- Rgsc1707: Rgsc1707/Rgsc1707<+>
- Col11a1 (collagen, type XI, alpha 1): Col11a1<cho>/Col11a1<cho> PMID:4100752
- Sox9 (SRY (sex determining region Y)-box 9): Sox9<Bbfc>/Sox9<+> PMID:26234751
- Msx1 (msh homeobox 1): Msx1<tm1Bero>/Msx1<tm1Bero> PMID:9256350
- Fgfr2 (fibroblast growth factor receptor 2): Fgfr2<tm3Ewj>/Fgfr2<+> PMID:22585574; Fgfr2<tm3.1Cxd>/Fgfr2<+> PMID:18242159
- Gusb (glucuronidase, beta): Gusb<tm4Sly>/Gusb<tm4Sly> PMID:12700165; Gusb<mps-2J>/Gusb<mps-2J> PMID:11228259; Gusb<mps-3J>/Gusb<mps-3J>
- Nek1 (NIMA (never in mitosis gene a)-related expressed kinase 1): Nek1<kat>/Nek1<kat> PMID:10589692; Nek1<kat-2J>/Nek1<kat-2J> PMID:9070925
- Chuk (conserved helix-loop-helix ubiquitous kinase): Chuk<tm1Mka>/Chuk<tm1Mka> PMID:10195896; Chuk<tm1Aki>/Chuk<tm1Aki> PMID:10195895
- Src (src proto-oncogene, non-receptor tyrosine kinase): Src<inl>/Src<inl> PMID:26464974
- abn: abn/abn
- am (amputated): am/am; am/am PMID:7441149
- Psip1 (PC4 and SFRS1 interacting protein 1): Psip1<Gt(betageo)1Hgs>/Psip1<Gt(betageo)1Hgs> PMID:16980622
- Cyp51 (cytochrome P450, family 51): Cyp51<tm1.1Bfro>/Cyp51<tm1.1Bfro> PMID:21705796
- Col2a1 (collagen, type II, alpha 1): Col2a1<Dmm>/Col2a1<+> PMID:7276808
- Maf (MAF bZIP transcription factor): Maf<tm1Gsb>/Maf<tm1Gsb> PMID:10603348
- Sho2: Sho2/Sho2<+>
- Gsx1 (GS homeobox 1): Gsx1<tm1Ssp>/Gsx1<tm1Ssp> PMID:8631293
- Rgsc1532: Rgsc1532/Rgsc1532<+>
- Gena140: Gena140/Gena140<+>
- Tbx15 (T-box 15): Tbx15<de>/Tbx15<de> PMID:13654621
- Cacna1s (calcium channel, voltage-dependent, L type, alpha 1S subunit): Cacna1s<mdg>/Cacna1s<mdg> PMID:14300095
- sho (shorthead): sho/sho PMID:13893329
- Rgsc566: Rgsc566/Rgsc566<+>
- pad (paddle): pad/pad
- Rgsc1682: Rgsc1682/Rgsc1682<+>
- Tcof1 (treacle ribosome biogenesis factor 1): Tcof1<tm1Mjd>/Tcof1<+> PMID:16938878
- Ptch1 (patched 1): Ptch1<mes>/Ptch1<mes>
- Ednra (endothelin receptor type A): Ednra<m1Mhda>/Ednra<m1Mhda> PMID:27671791
- Nipbl (NIPBL cohesin loading factor): Nipbl<Gt(RRS564)Byg>/Nipbl<+> PMID:19763162
- Hmga2 (high mobility group AT-hook 2): Hmga2<tm1Cha>/Hmga2<tm1Cha> PMID:7651535
- Bdnf (brain derived neurotrophic factor): Bdnf<tm1Lfr>/Bdnf<tm1Lfr> PMID:10363708
- Axin2 (axin 2): Axin2<tm1Wbm>/Axin2<tm1Wbm> PMID:15790973
- Slc10a7 (solute carrier family 10 (sodium/bile acid cotransporter family), member 7): Slc10a7<tm1a(EUCOMM)Hmgu>/Slc10a7<tm1a(EUCOMM)Hmgu> PMID:30082715
- Kat6b (K(lysine) acetyltransferase 6B): Kat6b<Gt(pKC199)1Pgr>/Kat6b<Gt(pKC199)1Pgr> PMID:10821753
- Rgsc906: Rgsc906/Rgsc906<+>
- Rgsc1679: Rgsc1679/Rgsc1679<+>
- Axin1 (axin 1): Axin1<Fu-Tg1>/Axin1<Fu-Tg1> PMID:19204372; Axin1<tm3Cos>/Axin1<tm3Cos> PMID:19204372; Axin1<tm4Cos>/Axin1<tm4Cos> PMID:19204372
- pn (pugnose): pn/pn
- Bpnt2 (3'(2'), 5'-bisphosphate nucleotidase 2): Bpnt2<Gt(KST245)Byg>/Bpnt2<Gt(KST245)Byg> PMID:18539921
- cby (chubby): cby/cby PMID:3571949
- bh (brain hernia): bh/bh

Identifier: MP:0000435
Parent terms: is a abnormal head shape
